Organism: Homo sapiens
Source: miEAA, miRWalk GO mature

microRNAs (18):
hsa-let-7b-5p, hsa-let-7e-5p, hsa-miR-1-3p, hsa-miR-124-3p, hsa-miR-155-5p, hsa-miR-15b-5p, hsa-miR-16-5p, hsa-miR-186-5p, hsa-miR-222-3p, hsa-miR-24-3p, hsa-miR-30a-5p, hsa-miR-30c-5p, hsa-miR-335-5p, hsa-miR-34a-5p, hsa-miR-615-3p, hsa-miR-7-5p, hsa-miR-744-5p, hsa-miR-9-5p

microRNA set: GO0086069 bundle of his cell to purkinje myocyte communication
